# SNPH

Organism: Homo sapiens
Source: Harmonizome dataset Pathway Commons Protein-Protein Interactions
Set type: interacting protein
Association: protein-protein associations from low-throughput or high-throughput protein-protein interaction data
Measurement: association by data aggregation

syntaphilin. Syntaxin-1, synaptobrevin/VAMP, and SNAP25 interact to form the SNARE complex, which is required for synaptic vesicle docking and fusion. The protein encoded by this gene is membrane-associated and inhibits SNARE complex formation by binding free syntaxin-1. Expression of this gene appears to be brain-specific. [provided by RefSeq, Jul 2008] (NCBI Entrez Gene Database, 9751)

Genes (468):
GAA, RAP1A, STARD10, STAT1, CDIPT, STEAP3, STX4, TFRC, MAP2K4, HLA-C, SMC1A, VIPAS39, RANBP17, RASL11A, STX12, STAMBPL1, BLOC1S6, VPS33A, STX1A, USP8, ANXA11, GLYR1, CENPV, CLTA, SCFD1,
AHNAK, LGMN, RAP1GDS1, KIFC1, RAB14, MAPK8IP3, VPS16, RHOT2, STX16, DIAPH1, PRAF2, CHMP2A, VTI1A, ATP6V1C1, EHD4, RIMS1, SNX14, SGK3, ADRM1, GRIPAP1, RAB8A, KIF1A, TRIM28, CHD4, BCAP29,
RSU1, CDK1, ARL1, BAZ1A, CAB39, PPP1CA, VPS26A, RACK1, OSBPL10, CLTC, SMAD4, CHD3, SCAMP1, RMND1, FGD4, COPB2, SEPTIN8, CSNK1A1, SMC2, GRB2, COG3, UNC93B1, EPB41L2, ARCN1, RAB3GAP1,
VPS25, BCCIP, STXBP3, EXOC6, STX3, TEC, WASL, STX18, SHB, SCFD2, EIF2B4, ATP6V0D1, PDS5B, RABL6, DOCK5, KIF2A, NSMCE3, SNX5, XPO4, RHOA, VPS33B, RAB18, CASK, VAC14, TAP2,
RAB5C, EIF2B3, DOCK6, LRP10, MVP, PLA2G4A, LRCH4, VPS28, FLOT1, PRKAB1, PGAM5, CCDC50, ATP6V1A, SEC22B, ARL6IP1, AGK, STXBP2, DCTN3, ABR, SMAD2, CHMP1B, STX17, ANKRD11, SMC3, RIF1,
PDCD4, NIBAN2, TXLNA, GOLPH3, DYNC1H1, SDF4, IPCEF1, MYOF, ATP6V0C, CCND1, BET1, SCAMP2, SIGMAR1, SACM1L, HOOK1, ANXA3, RHOT1, DST, PRKAG1, COPZ1, PTPN1, XPOT, PLA2G4B, SEL1L, KIF4A,
ASPSCR1, RAB1A, TNFAIP8, SAR1A, NCAPG, ADAM10, GDI2, BLOC1S5, LIN7C, DNMBP, SLC25A33, SNX4, USH1C, PLEKHA5, CTNNB1, CHMP1A, RABEP1, ACTN4, FNBP1L, AKT1S1, CSNK2A2, SYK, SKP1, VAV2, VPS36,
ATP6V1D, EPS8, STAM, COMMD3, ZW10, RAB5A, EXOC3, ANXA9, ULK3, SPECC1L, RALB, ELMO3, ZWINT, TLN1, RTN3, SEC61B, PLEKHH1, DYNC1I2, SEC61A1, PIN1, RRAS2, RSF1, KIF5B, TRAPPC3, FLNB,
ANXA1, RAB10, EXOC2, GIGYF2, HTT, CHMP5, HSPA1B, EIF2B2, CKAP5, ARHGAP8, PLIN3, SEPTIN7, CFL1, KLC2, PLEKHF2, ILKAP, PDCD6IP, CDC5L, KIF20B, CDK4, USP9X, RAB43, PPP2CA, GOSR2, COPG1,
SNX3, MAPK1, SNX1, PHB1, RAB35, RAB17, MAPRE1, PPP5C, PPP1CB, VAPA, DOCK1, GNAI1, MYH9, OSBP, VPS29, LGR5, PPP1R9B, EXOC1, ANXA6, RAN, RAB23, GBF1, VPS37B, MAPK8, GOLIM4,
VAPB, DGKK, ATP6V1H, ACOT11, SYNE2, ATP6V1C2, SCARB2, ATP6V1B2, STARD5, PPP1R7, RINT1, PKN2, DGKQ, SLC30A9, DUSP3, PLEC, RAB2A, STAT3, ATG7, WASF2, EXOC8, RAB21, TAP1, TP53BP2, KLC4,
RHEB, CDC42, GOSR1, EPS8L2, PTK2, VAMP7, PRKDC, CDK5, CNN2, AP1G1, TRIM24, GSK3B, RABL3, TPX2, AP3D1, CHP1, SEPTIN9, ANXA2, RAB5B, UHRF1, URGCP, MAP2K3, ERLIN2, MAPKAPK3, PIK3C2B,
RACGAP1, GNAI2, COPE, BCAP31, VAMP8, GNB1, XPO7, TOM1, ATM, SEC31A, VTA1, GNA11, PITPNB, AP1M2, MAD2L1, ATP6V1G1, DIDO1, TRRAP, HCFC1, MARK2, ATG5, PPP4R3A, PDS5A, ECSIT, MOSPD2,
SEPTIN14, ERLIN1, ARF4, ARAP1, ACAP2, CNPY3, NRBP1, ERGIC3, STOML2, SCAMP3, ZFPL1, AP2B1, RPS6KA5, TJP1, VPS51, EXOC4, PLEKHG3, RABAC1, AP2A1, PRKCD, FRMPD3, RAB13, USE1, PLEKHA7, PLEK2,
TM9SF1, TMED10, SNX12, SCP2, VASP, ANXA4, CTNND1, SEPTIN11, RANGAP1, LMO7, RAC1, CANX, NUP50, TAGLN2, RAPGEF4, EIF2B5, NRAS, ATP6V1E1, PPM1A, SEPTIN2, GOPC, SEPTIN10, RAB19, MCM2, TXLNG,
RANBP1, IQGAP2, ARHGAP35, MYO7B, RAB9A, ARF1, TLN2, DYNC1LI2, SNF8, RAP2B, SNX2, PHB2, RBX1, RAB11B, TBC1D4, MAPK14, WASHC2A, GPRC5A, COPB1, ASAH1, CPNE1, BIN1, STAG1, MAPK7, DCTN2,
CISD2, PIK3R1, SWAP70, PTP4A1, TRAPPC4, ARL8A, RAB33B, SYNJ2BP, MAPK3, SMC4, VAMP3, GNAS, EXOC5, EHD1, SNX13, LAMP1, NUDC, RAB7A, EPHA2, PSEN1, KLC1, PLEKHA2, STX5, RALA, SFT2D3,
PDCD6, NSF, BAZ1B, SEC23A, ZFYVE1, ANXA5, ANXA7, CACYBP, GNAI3, PRKAR2A, AIDA, RAB6A, CDC42BPB, EIF2B1, ARHGEF10L, VPS4A, SNAP23, MTOR, PITPNA, VPS18, UCHL3, ERGIC1, COG4, CPNE3, IQGAP1,
EIF2D, CALR, VPS35, TJP2, IQGAP3, ARL2, NAPG, PLS1, IST1, HGS, EXOC7, VPS4B, CADPS2, DNM2, EPS8L3, ZWILCH, JAK1, SPTBN1

Link: http://www.ncbi.nlm.nih.gov/gene/9751
